Organism: Danio rerio
Source: Alliance of Genome Resources disease annotations
Evidence codes: IEA electronic annotation

Associated genes (1):
- grip1 (glutamate receptor interacting protein 1): implicated via orthology, IEA based on GRIP1 (Hsa)

Disease: Fraser syndrome 3
A Fraser syndrome that has material basis in homozygous or compound heterozygous mutation in the GRIP1 gene on chromosome 12q14.3.
Identifier: DOID:0111406
Synonyms: FRASRS3
Parent terms: is a Fraser syndrome
